Organism: Canis lupus familiaris
Source: Gene Ontology annotations
Aspect: molecular function
Evidence codes: IEA electronic annotation

Genes annotated directly (2):
- PCK1: enables, IEA
- PCK2: enables, IEA

GO term: phosphoenolpyruvate carboxykinase activity
Catalysis of the reaction: phosphate + oxaloacetate = phosphoenolpyruvate + CO2 + other reaction products.
Identifier: GO:0004611
Parent terms: is a carboxy-lyase activity
Child terms with annotated genes: phosphoenolpyruvate carboxykinase (GTP) activity (2)
